Set: ERBB2IP
Species: Homo sapiens
Database: Enrichr library BioPlex 2017
Set type: proteins that physically interact with the named protein or belong to its complex
Resource: http://bioplex.hms.harvard.edu/

Genes (19):
ZNF264 ZNF581 ARHGAP19 ZNF408 PPP1CA ZNF550 ZNF764 TRMT2A ZNF517 PPP1CC ZNF563 CTSK TRIM41 AZU1 OBP2A HOXC4 CERKL ZNF414 ZNF785
